GO term: regulation of cell differentiation
Species: Gallus gallus
Database: Gene Ontology annotations
Description: Any process that modulates the frequency, rate or extent of cell differentiation, the process in which relatively unspecialized cells acquire specialized structural and functional features.
Identifier: GO:0045595
Parent terms: is a regulation of developmental process; is a regulation of cellular process
Regulates: regulates cell differentiation
Child terms with annotated genes: regulation of epithelial to mesenchymal transition (55); regulation of macrophage derived foam cell differentiation (11); regulation of epithelial cell differentiation (66); regulation of chondrocyte differentiation (27); negative regulation of cell differentiation (242); positive regulation of cell differentiation (341); regulation of fat cell differentiation (34); regulation of myoblast differentiation (29); regulation of neuron differentiation (64); regulation of osteoblast differentiation (69); regulation of glial cell differentiation (18); regulation of timing of cell differentiation (1); regulation of pigment cell differentiation (2); regulation of muscle cell differentiation (60); regulation of cell development (280); regulation of cell differentiation involved in tissue homeostasis (1); regulation of cardiac endothelial to mesenchymal transition (1); regulation of hematopoietic progenitor cell differentiation (19); regulation of endodermal cell differentiation (1); regulation of myofibroblast differentiation (4); regulation of cardiocyte differentiation (16); regulation of mesodermal cell differentiation (1); regulation of stem cell differentiation (28); regulation of skeletal muscle cell differentiation (11); regulation of vasculogenesis (7)
Aspect: biological process
Further genes annotated only to more specific terms: 594
Evidence codes: IBA biological aspect of ancestor; IEA electronic annotation; IMP mutant phenotype; NAS non-traceable author statement

Genes annotated directly (3):
- MSTN (myostatin): involved in, NAS PMID:16870219
- SOX21 (SRY-box 21): involved in, IMP (occurs in ear hair cell) PMID:23071561
- TGFB2 (transforming growth factor beta 2): involved in, NAS PMID:16870219

Genes annotated directly: involved in, IEA (16):
A0A8V0X885 TNR SMYD5 FES ZBTB32 SHH A0A8V0YHD2 SIK1 FRZB CHD5 IHH TCFL5 GDNF ABL1 PTEN FGFR2

Genes annotated directly: involved in, IBA (9):
- BCL6 (BCL6 transcription repressor)
- CEBPB (CCAAT/enhancer binding protein beta)
- CEBPD (CCAAT/enhancer binding protein delta)
- LIF (leukemia inhibitory factor)
- PLEKHB1 (pleckstrin homology domain containing B1)
- PTBP1 (polypyrimidine tract binding protein 1)
- RUNX1 (runt-related transcription factor 1)
- RUNX2 (runt related transcription factor 2)
- RUNX3 (runt related transcription factor 3)
